Gene list: PMC10886920__F1
Species: Homo sapiens
Database: Harmonizome dataset PFOCR Pathway Figure Associations 2024
Description: Signaling Pathways of AXL Receptor Tyrosine Kinase Contribute to the Pathogenetic Mechanisms of Glioblastoma (Pathway Figure Optical Character Recognition, )
Study: PMC10886920
Link: https://pfocr.wikipathways.org/figures/PMC10886920__F1.html
Set type: pathway
Association: protein-pathway associations extracted from figures in published literature
Measurement: association by literature curation

Genes (7):
- STAT1 (signal transducer and activator of transcription 1)
- MTOR (mechanistic target of rapamycin kinase)
- STAT3 (signal transducer and activator of transcription 3)
- AXL (AXL receptor tyrosine kinase)
- GAS6 (growth arrest specific 6)
- RAF1 (Raf-1 proto-oncogene, serine/threonine kinase)
- MMP9 (matrix metallopeptidase 9)
